Organism: Mus musculus
Source: Gene Ontology annotations
Aspect: biological process
Evidence codes: IEA electronic annotation; ISO sequence orthology; ISS sequence or structural similarity

Genes annotated directly (2):
- Naxd (NAD(P)HX dehydratase): involved in, IEA
- Naxe (NAD(P)HX epimerase): involved in, ISS; IEA; ISO

Further genes annotated to more specific terms (133):
Acacb, Aco1, Adpgk, Afmid, Aldh1l1, Aldh1l2, Aldoa, Aldoart2, Aldob, Aldoc, Aox1, Art2b, Aspdh, Bcl2l13, Bpgm, Col6a1, Cyb5r4, Dcxr, Eno1, Eno2, Eno3, Eno4, Enpp1, Ep300, Fabp1,
Fkrp, Fmo2, Foxk1, Foxk2, G6pd2, G6pdx, Gale, Galk1, Galt, Gapdh, Gapdhrt, Gapdhrt2, Gapdhs, Gck, Got1, Got2, Gpd1, Gpd1l, Gpd2, Gpi1, Gpr87, H6pd, Haao, Hk1, Hk2,
Hk3, Hkdc1, Hspa12a, Idh1, Idh2, Ido1, Ido2, Khk, Kmo, Kynu, Ldhb, Lipa, Mdh1, Mdh1b, Mdh2, Me1, Mfsd8, Mpi, Mttp, Nadk, Nadk2, Nadsyn1, Nampt, Naprt, Ncf1,
Ncf2, Nmnat1, Nmnat2, Nmnat3, Nmrk1, Nmrk2, Nnmt, Nnt, Noct, Nudt12, Nudt17, Parp14, Pcx, Pfkfb1, Pfkfb2, Pfkfb3, Pfkfb4, Pfkl, Pfkm, Pfkp, Pgam1, Pgam2, Pgd, Pgk1, Pgk2,
Pgls, Pklr, Pkm, Pnp, Prps1, Prps1l3, Prps2, Qprt, Ran, Rasl2-9, Rbks, Rpe, Rpia, Sarm1, Shpk, Sirt6, Slc1a3, Slc25a11, Slc25a12, Slc25a13, Slc25a18, Slc25a22, Slc25a51, Slc37a2, Taldo1,
Tkfc, Tkt, Tktl2, Tpi1, Ucp2, Vcp, Xpo4, Yap1

GO term: nicotinamide nucleotide metabolic process
The chemical reactions and pathways involving nicotinamide nucleotides, any nucleotide that contains combined nicotinamide.
Identifier: GO:0046496
Synonyms: nicotinamide nucleotide metabolism
Parent terms: is a nucleotide metabolic process; is a pyridine-containing compound metabolic process
Child terms with annotated genes: glycolytic process (59); NADP+ metabolic process (37); nicotinamide nucleotide biosynthetic process (21); NAD+ metabolic process (48)
